microRNA set: ribosomal large subunit export from nucleus
Species: Homo sapiens
Database: miEAA, miRPathDB GO Biological process mature

microRNAs (1):
- hsa-miR-16-5p
